GO term: RNA ligase (GTP) activity
Species: Homo sapiens
Database: Gene Ontology annotations
Description: Catalysis of the joining of an RNA with 3'-phosphate or 2',3'-cyclic-phosphate ends to an RNA with 5'-hydroxy ends according to either (i) a 3'-end 3'-phospho-ribonucleotide-RNA + a 5'-end dephospho-ribonucleoside-RNA + GTP = a ribonucleotidyl-ribonucleotide-RNA + diphosphate + GMP; or (ii) a 3'-end 2',3'-cyclophospho-ribonucleotide-RNA + a 5'-end dephospho-ribonucleoside-RNA + GTP + H2O = a ribonucleotidyl-ribonucleotide-RNA + diphosphate + GMP + H+.
Identifier: GO:0170057
Synonyms: 3'-phosphate/5'-hydroxy nucleic acid ligase activity
Parent terms: is a RNA ligase activity
Aspect: molecular function
Evidence codes: IBA biological aspect of ancestor; IDA direct assay; IEA electronic annotation; IMP mutant phenotype

Genes annotated directly (2):
- RTCB (RNA 2',3'-cyclic phosphate and 5'-OH ligase): contributes to, IDA PMID:38493148 | enables, IDA PMID:21311021; IMP PMID:24870230; IEA; IBA
- TSLIG1 (tRNA splicing ligase complex subunit 1): contributes to, IDA PMID:38493148
